increased energy expenditure
Mus musculus (genes given as human orthologs), Harmonizome dataset MPO Gene-Phenotype Associations

increase in the number of calories used per unit time or decrease in weight gain for a given amount of food eaten (Mammalian Phenotype Ontology, MP_0004889)

Link: http://www.informatics.jax.org/searches/Phat.cgi?id=MP:0004889
Set type: phenotype
Association: gene-phenotype associations from phenotyping studies of knockout mice
Measurement: association by various assays depending on phenotype

Genes (135):
- CNR1 (cannabinoid receptor 1)
- PASK (PAS domain containing serine/threonine kinase)
- NR1H4 (nuclear receptor subfamily 1 group H member 4)
- SLC38A10 (solute carrier family 38 member 10)
- CDH23 (cadherin related 23)
- CAMKK2 (calcium/calmodulin dependent protein kinase kinase 2)
- PDE10A (phosphodiesterase 10A)
- RGPD1 (RANBP2 like and GRIP domain containing 1)
- FABP2 (fatty acid binding protein 2)
- SCD (stearoyl-CoA desaturase)
- INPP5K (inositol polyphosphate-5-phosphatase K)
- TRPV1 (transient receptor potential cation channel subfamily V member 1)
- EPM2A (EPM2A glucan phosphatase, laforin)
- GALP (galanin like peptide)
- RLN3 (relaxin 3)
- MARK4 (microtubule affinity regulating kinase 4)
- PRKAB1 (protein kinase AMP-activated non-catalytic subunit beta 1)
- SOCS3 (suppressor of cytokine signaling 3)
- PNLIP (pancreatic lipase)
- CAV1 (caveolin 1)
- MFSD2A (MFSD2 lysolipid transporter A, lysophospholipid)
- USH1C (USH1 protein network component harmonin)
- KMT5B (lysine methyltransferase 5B)
- AGTR2 (angiotensin II receptor type 2)
- MTM1 (myotubularin 1)
- BAZ1B (bromodomain adjacent to zinc finger domain 1B)
- GDF3 (growth differentiation factor 3)
- FABP5 (fatty acid binding protein 5)
- FOXS1 (forkhead box S1)
- SLC16A1 (solute carrier family 16 member 1)
- KCNA3 (potassium voltage-gated channel subfamily A member 3)
- NCOR1 (nuclear receptor corepressor 1)
- ABCG1 (ATP binding cassette subfamily G member 1)
- UCP1 (uncoupling protein 1)
- RCAN2 (regulator of calcineurin 2)
- MARK2 (microtubule affinity regulating kinase 2)
- LCLAT1 (lysocardiolipin acyltransferase 1)
- SLC13A5 (solute carrier family 13 member 5)
- SDC3 (syndecan 3)
- RETREG3 (reticulophagy regulator family member 3)
- MOGAT2 (monoacylglycerol O-acyltransferase 2)
- RMI1 (RecQ mediated genome instability 1)
- DUSP1 (dual specificity phosphatase 1)
- ACOT11 (acyl-CoA thioesterase 11)
- PRKAR2B (protein kinase cAMP-dependent type II regulatory subunit beta)
- MBOAT4 (membrane bound ghrelin O-acyltransferase MBOAT4)
- GHSR (growth hormone secretagogue receptor)
- ADIPOQ (adiponectin, C1Q and collagen domain containing)
- NR2C2 (nuclear receptor subfamily 2 group C member 2)
- COL1A1 (collagen type I alpha 1 chain)
- CRBN (cereblon)
- ZC3HC1 (zinc finger C3HC-type containing 1)
- MARK3 (microtubule affinity regulating kinase 3)
- CACNA1B (calcium voltage-gated channel subunit alpha1 B)
- SLC25A21 (solute carrier family 25 member 21)
- NOCT (nocturnin)
- CNOT3 (CCR4-NOT transcription complex subunit 3)
- MYO6 (myosin VI)
- DBN1 (drebrin 1)
- GATM (glycine amidinotransferase)
- SGMS2 (sphingomyelin synthase 2)
- LGALS12 (galectin 12)
- SLC25A25 (solute carrier family 25 member 25)
- HTR2C (5-hydroxytryptamine receptor 2C)
- MAPK13 (mitogen-activated protein kinase 13)
- AKT1 (AKT serine/threonine kinase 1)
- GPR50 (G protein-coupled receptor 50)
- MCHR1 (melanin concentrating hormone receptor 1)
- PITX3 (paired like homeodomain 3)
- DLG4 (discs large MAGUK scaffold protein 4)
- CCDC7 (coiled-coil domain containing 7)
- CACNA1G (calcium voltage-gated channel subunit alpha1 G)
- MIR378A (microRNA 378a)
- TNIK (TRAF2 and NCK interacting kinase)
- INPPL1 (inositol polyphosphate phosphatase like 1)
- NPY6RP (neuropeptide Y receptor Y6, pseudogene)
- CCKBR (cholecystokinin B receptor)
- DNASE1L2 (deoxyribonuclease 1 like 2)
- SLC27A5 (solute carrier family 27 member 5)
- HMGA2 (high mobility group AT-hook 2)
- ARID5B (AT-rich interaction domain 5B)
- WDR47 (WD repeat domain 47)
- TLR2 (toll like receptor 2)
- TBC1D1 (TBC1 domain family member 1)
- MYO7A (myosin VIIA)
- ANKS1B (ankyrin repeat and sterile alpha motif domain containing 1B)
- GPSM1 (G protein signaling modulator 1)
- SRA1 (steroid receptor RNA activator 1)
- AKAP9 (A-kinase anchoring protein 9)
- ITPRID2 (ITPR interacting domain containing 2)
- CREBBP (CREB binding lysine acetyltransferase)
- CHD7 (chromodomain helicase DNA binding protein 7)
- SIK3 (SIK family kinase 3)
- CBL (Cbl proto-oncogene)
- ADIPOR2 (adiponectin receptor 2)
- PPARG (peroxisome proliferator activated receptor gamma)
- CPAP (centrosome assembly and centriole elongation protein)
- DLG2 (discs large MAGUK scaffold protein 2)
- TNF (tumor necrosis factor)
- HADH (hydroxyacyl-CoA dehydrogenase)
- ACER1 (alkaline ceramidase 1)
- NPC1L1 (NPC1 like intracellular cholesterol transporter 1)
- PTPN1 (protein tyrosine phosphatase non-receptor type 1)
- AHNAK (AHNAK nucleoprotein)
- AHSG (alpha 2-HS glycoprotein)
- MYSM1 (Myb like, SWIRM and MPN domains 1)
- CBX1 (chromobox 1)
- NSUN2 (NOP2/Sun RNA methyltransferase 2)
- PPARGC1A (PPARG coactivator 1 alpha)
- SERTAD2 (SERTA domain containing 2)
- COL5A3 (collagen type V alpha 3 chain)
- INS (insulin)
- LIPE (lipase E, hormone sensitive type)
- PRCP (prolylcarboxypeptidase)
- SAMD4A (sterile alpha motif domain containing 4A)
- CIDEC (cell death inducing DFFA like effector c)
- PLIN2 (perilipin 2)
- RAD18 (RAD18 E3 ubiquitin protein ligase)
- ESRRA (estrogen related receptor alpha)
- LRP6 (LDL receptor related protein 6)
- AKT2 (AKT serine/threonine kinase 2)
- MAPK8 (mitogen-activated protein kinase 8)
- NCOA3 (nuclear receptor coactivator 3)
- KCNJ11 (potassium inwardly rectifying channel subfamily J member 11)
- PNRC2 (proline rich nuclear receptor coactivator 2)
- PLIN1 (perilipin 1)
- DGAT1 (diacylglycerol O-acyltransferase 1)
- BCAT2 (branched chain amino acid transaminase 2)
- AEBP1 (AE binding protein 1)
- NMUR2 (neuromedin U receptor 2)
- CRTC3 (CREB regulated transcription coactivator 3)
- GPR21 (G protein-coupled receptor 21)
- CERS6 (ceramide synthase 6)
- TMPRSS15 (transmembrane serine protease 15)
- FTO (FTO alpha-ketoglutarate dependent dioxygenase)
